pyruvate dehydrogenase (acetyl-transferring) activity
Pseudomonas aeruginosa PAO1, Gene Ontology annotations

Catalysis of the reaction: N(6)-[(R)-lipoyl]-L-lysyl-[protein] + pyruvate + H+ = N(6)-[(R)-S(8)-acetyldihydrolipoyl]-L-lysyl-[protein] + CO2.

Identifier: GO:0004739
Synonyms: pyruvate dehydrogenase (lipoamide) activity
Parent terms: is a oxidoreductase activity, acting on the aldehyde or oxo group of donors, disulfide as acceptor
Aspect: molecular function
Evidence codes: IBA biological aspect of ancestor; IEA electronic annotation

Genes annotated directly (3):
- PA4150 (dehydrogenase E1 component): enables, IBA
- aceE (pyruvate dehydrogenase subunit E1): enables, IEA
- PA3417 (pyruvate dehydrogenase E1 component subunit alpha): enables, IEA; IBA
